Organism: Mus musculus
Source: Alliance of Genome Resources disease annotations
Evidence codes: IEA electronic annotation

Associated genes (4):
- Afg3l2 (AFG3-like AAA ATPase 2): implicated via orthology, IEA based on AFG3L2 (Hsa)
- Chp1 (calcineurin-like EF hand protein 1): implicated via orthology, IEA based on CHP1 (Hsa)
- Coq4 (coenzyme Q4): implicated via orthology, IEA based on COQ4 (Hsa)
- Tuba4a (tubulin, alpha 4A): implicated via orthology, IEA based on TUBA4A (Hsa)

Further genes annotated to more specific terms (7):
- Ankfy1 (ankyrin repeat and FYVE domain containing 1)
- Kif1c (kinesin family member 1C)
- Mars2 (methionine-tRNA synthetase 2 (mitochondrial))
- Mtpap (mitochondrial poly(A) polymerase)
- Nkx6-2 (NK6 homeobox 2)
- Sacs (sacsin)
- Vamp1 (vesicle-associated membrane protein 1)

Disease: spastic ataxia
A hereditary ataxia that is characterized by early onset of cerebellar ataxia, pyramidal tract signs and peripheral neuropathy.
Identifier: DOID:0050952
Parent terms: is a hereditary ataxia; is a intellectual disability; is a optic atrophy; is a Spinocerebellar Ataxias; is a Muscle Spasticity
Child terms with annotated genes: spastic ataxia 1 (1); spastic ataxia 2 (1); spastic ataxia 3 (1); spastic ataxia 4 (1); spastic ataxia 5 (1); Charlevoix-Saguenay spastic ataxia (2); spastic ataxia 8 (1)
